Organism: Mus musculus
Source: miEAA, miRPathDB GO Molecular function mature

microRNAs (9):
mmu-miR-105, mmu-miR-291a-3p, mmu-miR-291a-5p, mmu-miR-291b-5p, mmu-miR-294-3p, mmu-miR-295-3p, mmu-miR-302a-3p, mmu-miR-302b-3p, mmu-miR-302d-3p

microRNA set: phosphatase regulator activity
